Organism: Danio rerio
Source: ZFIN single-gene phenotypes, by affected structure or process
Aspect: zebrafish anatomy

Genes whose perturbation gives this phenotype (1):
- greb1 (growth regulating estrogen receptor binding 1): (decreased amount) greb1<zf1050/zf1050> ZDB-PUB-170614-5

Phenotype: follicle stimulating hormone secreting cell
Identifier: ZFA:0009202
Synonyms: delta basophil; gonadotrope; gonadotroph
Parent terms: is a anatomical entity; is a peptide hormone secreting cell; part of proximal pars anterior
